Organism: Xenopus tropicalis
Source: Alliance of Genome Resources disease annotations
Evidence codes: IEA electronic annotation

Associated genes (2):
- nphp3 (nephronophthisis 3 (adolescent)): implicated via orthology, IEA based on NPHP3 (Hsa)
- nek8 (NIMA-related kinase 8): implicated via orthology, IEA based on NEK8 (Hsa)

Disease: renal-hepatic-pancreatic dysplasia
A physical disorder characterized by pancreatic fibrosis, renal dysplasia and hepatic dysgenesis; it is usual fatal soon after birth.
Identifier: DOID:0060259
Synonyms: Ivemark's syndrome; RHPD
Parent terms: is a physical disorder; is a pancreas disease; is a cystic kidney disease; is a liver disease
Child terms with annotated genes: Meckel syndrome 7 (1)
